# striated muscle atrophy

Organism: Homo sapiens
Source: Harmonizome dataset GO Biological Process Annotations 2015
Set type: biological process

A process, occurring in striated muscle, that is characterized by a decrease in protein content, fiber diameter, force production and fatigue resistance in response to different conditions such as starvation, aging and disuse. (Gene Ontology, GO_0014891)

Genes (7):
- MSTN (myostatin)
- MYOG (myogenin)
- RPS6KB1 (ribosomal protein S6 kinase B1)
- GSN (gelsolin)
- IL15 (interleukin 15)
- TRIM63 (tripartite motif containing 63)
- CFLAR (CASP8 and FADD like apoptosis regulator)

Link: http://amigo.geneontology.org/amigo/term/GO:0014891
